SLC38A9 (Homo sapiens): relations recorded in MSigDB transcription factor motif sets

SLC38A9 has its expression controlled by FOXO4; MEIS1; OR5I1.